# RAX (retina and anterior neural fold homeobox)

Organism: Homo sapiens
Source: ChEA3 tissue library, colon
Content: genes co-expressed with the factor in samples of this tissue

Co-expressed genes (300):
C1QL2, NR0B2, GDF15, XXBAC-B444P24.10, HILPDA, BPIFB1, SST, CLDN6, KCNK16, CLIC6, REC8, SRY, BHLHE40, LL22NC03-24A12.9, PCDHA12, CLTRN, ITPKC, XGY1, SEZ6L2, GRP, CXCL5, AC104131.1, SLC26A9, OTX2, CFC1B,
CEL, NPC1L1, DLK1, RHCG, DDIT4, ASCL1, NR0B1, CER1, CTD-3187F8.6, OLIG3, LCN15, SCGB1A1, CLDN18, PFKFB3, CDC42EP2, PRSS3P2, AC007325.2, SERPINA4, RARRES1, PCDHA7, GLTPD2, FAM20A, SSXP10, IGFBP2, TMEM163,
TBL1Y, COL27A1, IGFBP5, CLDN4, SIX6, PCDHB2, UBD, IGHG2, CXCL6, MMP3, CFC1, PRSS22, CTSH, PCDHB5, KRTAP1-3, PI15, CLSTN3, KCNF1, FBXO2, IGHGP, ADM, PTGFR, AKAIN1, SOX21, IGLV3-30,
SHH, COL2A1, CIMIP1, SOAT2, BTBD19, SDK1, REXO1L1P, MAPKAPK2, CEACAM18, RP1-229K20.9, GHRL, CD276, ST8SIA3, ADGRF2P, USP17L11, RP11-814E24.1, MMP1, OR2I1, MMP7, VWA5B2, NECTIN2, OR12D2, UNC93A, WSCD2, PRODH,
LAMB3, NEUROG3, CHI3L1, TICAM1, ARID3B, OLFM1, DSG3, ERICH4, TARM1, LUM, TTR, TBC1D8B, SYNPR, PLD3, PFKFB4, WNT2, CXCL1, ANGPTL2, TSPAN11, SLCO4C1, BOLL, NOTCH3, PCDH17, ADGRL2, MROH7,
HLA-V, PLAGL2, PTGES, PGM5P2, CAPSL, ANKLE2, KRT17, BBS5, DNAJC5B, PACRGL, ZNF556, IGKV1-5, CPXM1, IGLJ3, RP11-208P4.1, G0S2, TUSC3, ITGB8, CYP26B1, MMP14, SEMA4B, FUT8, UBE2HP1, INS, AL136097.1,
EMID1, AC073065.3, REEP6, FAM167A, SELP, SORCS2, ANPEP, EFNB3, CELP, ERP27, GLIS3, COL18A1, RP11-192H23.4, LCN9, BMS1P13, AC233755.2, COL7A1, MEOX1, CERCAM, TAC1, FNDC4, GSTA5, IGKJ1, CERS4, RP11-536C10.3,
DIO2, MEIS3P2, IGHVII-30-43, ACSL4, HTRA3, CHST2, LDLR, IGKV3-15, VN1R4, STX1A, SALL4, COL15A1, NFKBIE, BHLHE22, NFKB2, IGHV3-20, LDHBP1, MUC13, CLUHP1, RP11-536C10.21, IGKJ4, RELB, IGHG3, GRAMD4P3, SUSD2,
RP11-35N6.6, TMEM200C, PTPRN, HM13, RP11-153I24.5, MAGED4B, IGLJ2, BLOC1S6, RP11-804M7.1, GALNT2, IGKV3OR2-268, GRINA, CFAP90, DIRAS2, SFI1, IGHJ4, IGKJ2, CCN4, EGFL6, OSM, LTBR, AMELY, XBP1, BMS1P10, TAS1R3,
GATA5, IGKJ5, EPHX3, NFIL3, IL1R1, GNS, SCAMP5, MGC2752, MMP12, IGHVIII-38-1, ZNF585B, BCL3, CSF3, IGHJ1, SLC35D3, ZNF567, SERPINA1, IRAK2, COL5A3, EBPL, CCL18, IGKV1D-39, DNALI1, EDNRA, PIM1,
TNC, CDHR4, MC4R, TTYH3, NEURL3, EFNA1, TCN1, RP11-566K19.12, TGFB3, C15orf40, RNASE9, ARID3A, CHI3L2, IFNAR2, RAB13, GAS1, GGCX, RAB31, RP11-536C10.11, MYT1L, MAP1LC3C, PTP4A3, MYDGF, CX3CL1, KIF1A,
TMEM41A, SNRPN, IGHG1, BOD1L2, IGLV2-23, SHBG, IGKV2-28, LIN28B, TTI2, RP11-618I10.2, SLC38A9, RP11-68E19.1, AC079753.4, FURIN, TNFAIP6, ASTN2, PIM3, IGKV1D-8, WLS, IL24, ST3GAL2, FOXP4, TRIM16L, PIK3R3, INSM1
